# DCAF13

Organism: Homo sapiens
Source: Harmonizome dataset Pathway Commons Protein-Protein Interactions
Set type: interacting protein
Association: protein-protein associations from low-throughput or high-throughput protein-protein interaction data
Measurement: association by data aggregation

DDB1 and CUL4 associated factor 13.  (NCBI Entrez Gene Database, 25879)

Genes (12):
PAXIP1, DDB1, UBC, NEDD8, EED, WARS1, HNF4A, SUMO1, UBD, TK1, SIRT7, HNF1A

Link: http://www.ncbi.nlm.nih.gov/gene/25879
